Fibroblast - mammary
Homo sapiens, miEAA, Published cell specific mature

microRNAs (9):
hsa-miR-760, hsa-miR-1224-5p, hsa-miR-328-3p, hsa-miR-219a-2-3p, hsa-miR-202-3p, hsa-let-7d-3p, hsa-miR-346, hsa-miR-6511a-3p, hsa-miR-6511b-3p
